Organism: Homo sapiens
Source: Enrichr library Virus-Host PPI P-HIPSTer 2020
Set type: human proteins that interact, or are predicted to interact, with a virus or viral protein
Resource: http://phipster.org/

Genes (9):
- ATM (ATM serine/threonine kinase)
- PLS3 (plastin 3)
- SRC (SRC proto-oncogene, non-receptor tyrosine kinase)
- GRB2 (growth factor receptor bound protein 2)
- STAT1 (signal transducer and activator of transcription 1)
- HSPA8 (heat shock protein family A (Hsp70) member 8)
- BAG3 (BAG cochaperone 3)
- EP300 (EP300 lysine acetyltransferase)
- UBC (ubiquitin C)

Gene set: Vaccinia virus hypothetical protein (gene: A49R)
